# H4

Organism: Homo sapiens
Source: Harmonizome dataset CCLE Cell Line Gene Expression Profiles
Set type: cell line
Association: gene-cell line associations by differential expression of gene across cell lines
Measurement: gene expression by microarray

High expression (152):
LRRC4B, ETV2, DNAH11, NR1H2, GALP, PCDHB17P, EZHIP, MOCOS, OR51B2, GLDN, IDO1, HHIPL2, SLC12A8, PODNL1, PEX6, MTHFD2L, CLDND2, HJURP, CARS1, MLLT1, COMMD10, SLC25A36, ZSCAN31, HIBADH, FOXF1,
SNX13, SSR4P1, PAPPA2, EPYC, DGKD, B4GALT7, CHLSN, FIZ1, PCDHB12, RUNX2, RIT2, SOST, CCL26, JOSD2, OR51B4, ECM2, WIZ, ARHGAP28, ZNF582, LRFN3, TEX36, MMP3, ETFB, TMEM120B, PTGR1,
SLFN5, C1R, EXT2, BRAT1, CFI, MSC, SMCP, RBM42, LOC100505664, PIGO, SNAI1, PSMA1, ATP8B5P, DIO2, TAF10, ANGPT1, PKD1L1-AS1, INAFM1, FANK1, F2RL2, GARS1, IL20RB, FER, FAM220A, MYOCD,
MAB21L2, CACNG8, WARS1, S1PR3, COLEC12, FOXF2, RNF216, FAM151A, ADAMTS19, XYLT2, ZNF630, PDE5A, KYNU, COX6B1, TAC1, DBNL, USP42, BLVRB, MBTPS1, LINC01551, NMRAL2P, FAM20C, ACOT13, NUDT6, GCC1,
GABRG1, SLC14A1, PSAT1, DYRK4, FGFRL1, CALN1, RAB9A, HTR7, ZNF557, CHCHD5, OR51B5, CHAC1, FTL, FSHB, TBCB, SLC6A9, EGF, GNPDA2, MASP1, LYPD6B, SERPINH1, AVL9, SLC7A11, UBE2K, EPHA5,
TOMM7, HBE1, AIM2, CD163L1, TREML3P, PCOLCE, IL6ST, SAMD11, CYTL1, PDLIM4, MEIS3, ASNS, ADARB1, BCL3, FDCSP, AIMP2, CACNA2D1, DDIT4, HSPB3, MAGEA1, BDNF-AS, CRISPLD1, EPHA4, FOXR2, TMEM132B,
CDH12, GTPBP2

Low expression (181):
HEATR5B, NDUFAF7, URB2, ZNF707, HSD11B2, STRN, PELP1, TRAV9-2, RAB5A, LOC100505878, FUT4, CEBPZ, KIRREL3-AS3, ZSWIM2, ZNF592, GRK1, NIPAL4, TSPYL3, GAPT, CATSPERB, GSX1, HEATR4, LOC100505774, TMEM216, DHRS7C,
IGF1, HSPA12B, GDF9, CARNS1, STAG2, MTMR12, ASGR2, CCDC87, LOC100506497, MORN3, NEK9, B3GALT5, TASL, PEX3, ZNF37A, SCN4A, YWHAH, HYAL3, ATAD1, CALR3, SLC35E3, GRM3, GABRR2, TRAK1, DEPDC5,
TDRD10, TAS2R5, TRIL, IL38, GCFC2, HAMP, LOC100507506, SEC16B, PCMT1, OR1F2P, RTL10, RRH, GPC5, RCCD1, MT3, CTCFL, DHRS1, OR4D1, DGCR5, ZNF544, VRK2, AP1G2, MAGI1, TSLIG3A, XIRP1,
TSSK4, UGT2B4, MAML3, KIR2DL1, EFHB, SSTR3, TMEM51-AS1, PRR18, SAXO5, SSTR2, SLC4A1AP, HBS1L, MSI1, POLR2A, RBM26-AS1, GAS8-AS1, DNASE1L3, SLC30A6, COX4I2, PRORSD1P, SLC38A11, ST7L, MTRF1, DISC1, TAGLN3,
ST6GALNAC2, HSPA14, LOC100507389, NALCN, C1QTNF9, NDP, CCDC121, TRIM33, STGC3, BIRC6, IL17A, DEGS2, LINC01587, LOC339298, PRAM1, HMGCR, ADIPOQ, LINC01565, CACFD1, AHSG, LINC00314, C5orf63, PPP3R2, PPEF2, MGST2,
SLCO6A1, C2CD4B, XCL1, ISM2, CD300LF, NPIPB15, TNFSF14, ALG5, KYAT3, RSPH1, MTAP, GRM1, SIKE1, IQCF3, TNFRSF10A, PPIL6, FCRL3, RRN3P2, FCER2, RND2, CIMAP1B, LOC100505716, MIS18BP1, PCDH11X, ZNF251,
RAMP3, MIR600HG, GEMIN7, LINC02078, WDCP, TAF1L, GNA14, HPCA, CRHR2, QRSL1, WFDC8, EFL1, HAND2, GOLGA2P5, LOC284023, OTC, PPP1CB, CYMP, GNG8, LINC00851, SYNCRIP, FAM228A, SLCO1A2, CACNA1I, FAM167A-AS1,
DKK4, PTEN, LRIF1, HTR2A, ZNF783, ACTG2
